Organism: Homo sapiens
Source: Rat Genome Database disease ontology annotations
Evidence codes: IAGP association of genotype and phenotype; ISO sequence orthology

Genes annotated directly (6):
- DRD2 (dopamine receptor D2): ISO PMID:26174132
- SLC1A2 (solute carrier family 1 member 2): susceptibility, IAGP PMID:36836504
- GAD2 (glutamate decarboxylase 2): susceptibility, IAGP PMID:27967329
- GAD1 (glutamate decarboxylase 1): ISO PMID:24200867 | susceptibility, IAGP PMID:27967329
- ARRB2 (arrestin beta 2): ISO PMID:26174132
- OPRM1 (opioid receptor mu 1): IAGP PMID:16402083

Disease: drug psychosis
Identifier: DOID:1742
Synonyms: drug-induced psychosis; drug-induced psychotic disorder
Parent terms: is a drug-induced mental disorder
